# positive regulation of adenylate cyclase activity (GO:0045762)

Organism: Danio rerio
Source: FishEnrichr library GO Biological Process 2018
Set type: genes annotated to a Gene Ontology biological process

Genes (9):
- cap1 (cyclase associated actin cytoskeleton regulatory protein 1)
- fshr (follicle stimulating hormone receptor)
- lgr6 (leucine rich repeat containing G protein-coupled receptor 6)
- lhcgr (luteinizing hormone/choriogonadotropin receptor)
- rxfp1 (relaxin family peptide receptor 1)
- rxfp2a (relaxin family peptide receptor 2a)
- rxfp2b (relaxin family peptide receptor 2b)
- rxfp2l (relaxin family peptide receptor 2, like)
- tshr (thyroid stimulating hormone receptor)
